# oviduct development

Organism: Homo sapiens
Source: Gene Ontology annotations
Aspect: biological process
Evidence codes: IEA electronic annotation; ISS sequence or structural similarity

The reproductive developmental process whose specific outcome is the progression of an oviduct over time, from its formation to the mature structure. An oviduct is a tube through which an ova passes from the ovary to the uterus, or from the ovary to the outside of the organism.

Genes annotated directly (2):
- WNT7A (Wnt family member 7A): involved in, IEA
- LHX1 (LIM homeobox 1): involved in, ISS; IEA

Identifier: GO:0060066
Parent terms: is a tube development; is a reproductive structure development; is a animal gross anatomical part developmental process
Child terms with annotated genes: oviduct epithelium development (1)
